# Anti-Mullerian Hormone Measurement

Organism: Homo sapiens
Source: DisGeNET, all sources
Class: Laboratory Procedure

Score 0.1 to 0.3 (7):
- MEF2C (myocyte enhancer factor 2C)
- MYH4 (myosin heavy chain 4)
- TTC28 (tetratricopeptide repeat domain 28)
- TNN (tenascin N)
- ZNRF3 (zinc and ring finger 3)
- MCM8 (minichromosome maintenance 8 homologous recombination repair factor)
- MYHAS (myosin heavy chain gene cluster antisense RNA)

UMLS: C4048548
